Organism: Homo sapiens
Source: miEAA, miRPathDB GO Biological process mature

microRNAs (3):
hsa-miR-1-3p, hsa-miR-22-3p, hsa-miR-31-5p

microRNA set: cellular response to glucose stimulus
